negative regulation of axonogenesis
Homo sapiens, Gene Ontology annotations

Any process that stops, prevents, or reduces the frequency, rate or extent of axonogenesis.

Identifier: GO:0050771
Synonyms: down regulation of axonogenesis; down-regulation of axonogenesis; downregulation of axonogenesis
Parent terms: is a negative regulation of neuron projection development; is a negative regulation of neurogenesis; is a regulation of axonogenesis
Regulates: negatively regulates axonogenesis
Child terms with annotated genes: negative regulation of axon extension (18); negative regulation of collateral sprouting (9)
Aspect: biological process
Evidence codes: IEA electronic annotation; ISS sequence or structural similarity; TAS traceable author statement

Genes annotated directly (8):
- EFNB3 (ephrin B3): involved in, ISS (occurs in lateral nuclear group of thalamus; occurs in membrane); IEA
- GDI1 (GDP dissociation inhibitor 1): involved in, ISS; IEA
- LRP4 (LDL receptor related protein 4): involved in, ISS; IEA
- MCF2 (MCF.2 cell line derived transforming sequence): involved in, TAS
- PTEN (phosphatase and tensin homolog): involved in, ISS
- RUFY3 (RUN and FYVE domain containing 3): involved in, ISS
- THY1 (Thy-1 cell surface antigen): involved in, ISS
- TRAK2 (trafficking kinesin protein 2): involved in, IEA

Further genes annotated to more specific terms (26):
- ARHGAP4 (Rho GTPase activating protein 4)
- BCL11A (BCL11 transcription factor A)
- CDH1 (cadherin 1)
- CDKL3 (cyclin dependent kinase like 3)
- DCC (DCC netrin 1 receptor)
- DIP2B (DIP2 acetate--CoA ligase B (putative))
- EPHA7 (EPH receptor A7)
- FGF13 (fibroblast growth factor 13)
- KIAA0319 (KIAA0319)
- MAG (myelin associated glycoprotein)
- MAP2 (microtubule associated protein 2)
- MT3 (metallothionein 3)
- PTPRS (protein tyrosine phosphatase receptor type S)
- RGMA (repulsive guidance molecule BMP co-receptor a)
- RNF6 (ring finger protein 6)
- RTN4 (reticulon 4)
- RTN4R (reticulon 4 receptor)
- SEMA3G (semaphorin 3G)
- SEMA5A (semaphorin 5A)
- SEMA6C (semaphorin 6C)
- SEMA6D (semaphorin 6D)
- SLIT1 (slit guidance ligand 1)
- SPP1 (secreted phosphoprotein 1)
- TRIM46 (tripartite motif containing 46)
- ULK1 (unc-51 like autophagy activating kinase 1)
- ULK2 (unc-51 like autophagy activating kinase 2)
